Organism: Homo sapiens
Source: Harmonizome dataset GAD Gene-Disease Associations
Set type: disease
Association: gene-disease associations curated from genetic association studies
Measurement: genetic association by data aggregation from genome-wide association and other genetic association studies

Genes (18):
- CFHR3 (complement factor H related 3)
- ADRB2 (adrenoceptor beta 2)
- SERPINE1 (serpin family E member 1)
- ACE (angiotensin I converting enzyme)
- MBL2 (mannose binding lectin 2)
- AGT (angiotensinogen)
- CEACAM1 (CEA cell adhesion molecule 1)
- IL1B (interleukin 1 beta)
- ADRB1 (adrenoceptor beta 1)
- CFH (complement factor H)
- IL1RN (interleukin 1 receptor antagonist)
- IL1A (interleukin 1 alpha)
- AGTR1 (angiotensin II receptor type 1)
- ADD1 (adducin 1)
- IL1R1 (interleukin 1 receptor type 1)
- TNF (tumor necrosis factor)
- TLR4 (toll like receptor 4)
- CEACAM6 (CEA cell adhesion molecule 6)

Gene list: meningococcal infections
Infections with bacteria of the species NEISSERIA MENINGITIDIS. (Experimental Factor Ontology, EFO_0004249)
